Cell type: M2 macrophage, Kidney, Clear cell renal cell carcinoma
Species: Homo sapiens
Database: CellMarker 2.0
Cell Ontology: CL:0000890
Papers: Decoding the multicellular ecosystem of vena caval tumor thrombus in clear cell renal cell carcinoma by single-cell RNA sequencing. Genome biology 2022 (PMID 35361264)
Tissue: Kidney
Condition: Clear cell renal cell carcinoma

Marker genes (2):
- CD163 (CD163 molecule): experiment (PMID 35361264)
- MSR1 (macrophage scavenger receptor 1): experiment (PMID 35361264)
